Gene list: Human adenovirus 3+7 DNA binding protein (gene: E2A)
Species: Homo sapiens
Database: Enrichr library Virus-Host PPI P-HIPSTer 2020
Set type: human proteins that interact, or are predicted to interact, with a virus or viral protein
Resource: http://phipster.org/

Genes (26):
- SRC (SRC proto-oncogene, non-receptor tyrosine kinase)
- STAT1 (signal transducer and activator of transcription 1)
- TCERG1 (transcription elongation regulator 1)
- YWHAQ (tyrosine 3-monooxygenase/tryptophan 5-monooxygenase activation protein theta)
- GRB2 (growth factor receptor bound protein 2)
- TRIB3 (tribbles pseudokinase 3)
- YWHAZ (tyrosine 3-monooxygenase/tryptophan 5-monooxygenase activation protein zeta)
- EP300 (EP300 lysine acetyltransferase)
- MACF1 (microtubule actin crosslinking factor 1)
- YWHAG (tyrosine 3-monooxygenase/tryptophan 5-monooxygenase activation protein gamma)
- PRPF40A (pre-mRNA processing factor 40A)
- UBD (ubiquitin like modifier D)
- YWHAE (tyrosine 3-monooxygenase/tryptophan 5-monooxygenase activation protein epsilon)
- CHERP (calcium homeostasis endoplasmic reticulum protein)
- YWHAH (tyrosine 3-monooxygenase/tryptophan 5-monooxygenase activation protein eta)
- YWHAB (tyrosine 3-monooxygenase/tryptophan 5-monooxygenase activation protein beta)
- EZR (ezrin)
- NPM1 (nucleophosmin 1)
- APP (amyloid beta precursor protein)
- H4C1 (H4 clustered histone 1)
- UBC (ubiquitin C)
- CTNNB1 (catenin beta 1)
- SFN (stratifin)
- FN1 (fibronectin 1)
- CSNK2A1 (casein kinase 2 alpha 1)
- CDK2 (cyclin dependent kinase 2)
